anterior presumptive neural plate
Danio rerio, Alliance of Genome Resources curated wild-type expression

Rostral portion of embryonic tissue that gives rise to the anterior neural plate.

Identifier: ZFA:0007014
Parent terms: is a portion of tissue; part of presumptive neural plate
Child terms with annotated genes: presumptive forebrain (7); presumptive midbrain (3)
Aspect: zebrafish anatomy

Genes expressed here (11):
- zic1 (zic family member 1 (odd-paired homolog, Drosophila)): (Gastrula:75%-epiboly, RNA in situ) PMID:11748837
- zic2a (zic family member 2 (odd-paired homolog, Drosophila), a): (Gastrula:75%-epiboly, RNA in situ) PMID:11748837; (Gastrula:Shield, RNA in situ) PMID:23665173
- hesx1 (HESX homeobox 1): (Gastrula:Shield, RNA in situ) PMID:9373136; (Gastrula:Shield, RNA in situ) PMID:30777146; 1 more
- ogg1 (8-oxoguanine DNA glycosylase): (Gastrula:Shield, RNA in situ) PMID:24075420
- gli1 (GLI family zinc finger 1): (Gastrula:75%-epiboly, RNA in situ) PMID:18725518
- cyp26a1 (cytochrome P450 family 26 subfamily A member 1): (Gastrula:Shield, RNA in situ) PMID:18398471
- sox2 (SRY-box transcription factor 2): (Gastrula:75%-epiboly, immunohistochemistry) PMID:23902762
- admp (anti-dorsalizing morphogenic protein): (Gastrula:Shield, RNA in situ) PMID:11748836
- otx2b (orthodenticle homeobox 2b): (Gastrula:75%-epiboly, RNA in situ) PMID:20142486; (Gastrula:75%-epiboly, RNA in situ) PMID:17522161; 1 more
- prdm14 (PR domain containing 14): (Gastrula:75%-epiboly, RNA in situ) PMID:23136389
- six3a (SIX homeobox 3a): (Gastrula:75%-epiboly, RNA in situ) PMID:18446220

Further genes annotated to more specific terms (4):
bmp2b, olig2, otx1, zic3
